NONHSAG002702
Homo sapiens, miEAA, NPInter mature

microRNAs (24):
hsa-miR-21-3p hsa-miR-877-3p hsa-miR-429 hsa-miR-142-3p hsa-miR-5590-3p hsa-miR-4644 hsa-miR-340-5p hsa-miR-200b-5p hsa-miR-6088 hsa-miR-1197 hsa-miR-186-3p hsa-miR-4306 hsa-miR-491-3p hsa-miR-665 hsa-miR-151a-3p hsa-miR-455-3p hsa-miR-590-3p hsa-miR-376c-3p hsa-miR-143-3p hsa-miR-185-3p hsa-miR-874-3p hsa-miR-200c-3p hsa-miR-320b hsa-miR-4770
